holocytochrome-c synthase activity
Candidozyma auris, Gene Ontology annotations

Catalysis of the reaction: holocytochrome c = apocytochrome c + heme.

Identifier: GO:0004408
Parent terms: is a carbon-sulfur lyase activity; is a catalytic activity, acting on a protein
Aspect: molecular function
Evidence codes: IEA electronic annotation

Genes annotated directly (2):
- CJI97_000424: enables, IEA
- CJI97_001211: enables, IEA
